ZNF562 (zinc finger protein 562)
Homo sapiens, ChEA3 tissue library, all tissues

Content: genes co-expressed with the factor in samples of this tissue

Co-expressed genes (300):
ASS1P5, GCNT2P1, RP11-747H7.1, CICP19, MMP20, RP11-1148O4.1, CDC42EP3P1, RP11-420J11.1, MAN1A2P1, OFD1P17, RP4-738P11.4, TUBB8P1, MARK2P8, PPP1R8P1, VWC2, TMCC3, AWAT1, AC073135.8, CICP6, DUXAP1, CKBP1, RP11-298A10.1, GABRA6, RBM17P2, SGCD,
COX4I1P1, RP11-641C17.4, CNGA1, AC005758.1, RP11-487I5.4, OPN5, CEP78, CTD-2012B7.1, FBXO47, RP11-479F13.1, SPHK2, SLC26A5, RPS4XP21, RP1-102G20.4, RP11-478H16.1, CTD-3233P19.8, AC007679.4, RPS15AP36, RP11-351O1.4, SSX6P, ACER2, RP11-206P5.2, ZNF969P, LGI1, SDHDP6,
AEN, VAX1, OVOL3, B3GNT5, CTD-2353N24.1, R3HDM2P2, GDPD3, TFAMP1, ZSCAN22, MTCYBP21, RPS20P4, ENPP7P14, RP11-345I18.4, CCDC144A, PIWIL2, CYP4F22, ZFYVE19, RP11-346J10.2, GAL3ST2, TNN, TDRD5, CTD-2372A4.1, IL5RA, TVP23BP1, CFAP263,
RP11-570L14.1, TMPRSS7, CDC27P1, SLCO5A1, RP11-166J22.1, MRRF, SLC9A7P1, CDC27, ADAMTS20, ADCY10P1, RP11-141P6.1, NIM1K, CTD-2649C14.1, VN1R7P, MARVELD3, YAP1, PKMP4, MYH16, NANOGNB, MGAT4D, HTR5A, RP11-61L23.2, RP11-1212A22.7, SMPD4P1, RP11-306K13.1,
AC139085.2, AP005901.1, VIT, SPATA45, NEBL, FRRS1L, C5orf63, RP11-456N14.6, ZNF780A, ZNF280C, NR5A2, NPIPB8, CTD-2298J14.1, RPS23P5, PPIAP32, RP11-927P21.12, TAT, FMO1, NOPCHAP1, ZDHHC4P1, KLHL6, CCDC60, PLSCR5, GRIK5, LTO1,
RP1-232L22__B.1, PRR5-ARHGAP8, RPS2P45, CDKL1, ZC3H12B, TMEM192, ZNF821, OXGR1, DRC7, DAGLB, GFRA3, CMKLR2, SNX31, HOXA11, ALG11, SMAD4, RP11-235D19.4, CPN1, KIAA1671, MAP1LC3BP1, CDC27P3, ALG10, FAM241A, VTI1BP1, LYLDT1,
RP11-366M4.2, RBM27, CCDC125, ZNF627, RP11-115M14.1, DAOA, RP11-22C11.1, AC008592.3, MTND5P19, ADAD1, AC005251.3, RP11-101B14.1, FBXO24, NPIPB9, ABCC6P2, CR1L, ADCY8, RP11-147I3.1, RPS3AP50, VDAC2P2, HEATR4, ATP6V0A4, UBE2D3P2, ZNF890P, SLC35G5,
HSPE1P5, SSX2B, RP11-241F15.1, SPAG11A, SLC22A20P, TCF7, WDR87, RBM17P3, CEACAMP10, ELMOD3, RP11-455G16.1, PKD1L1, SSX13P, EFCAB3, PAIP1P1, DHTKD1, THSD1, CNTN6, TPH2, MBTD1, SUDS3, TAFA4, AKR1B15, BMS1P1, LRBA,
NFAT5, CTD-3088G3.8, TYW1B, PPARGC1A, C4orf51, MSH4, ASNSP1, ST3GAL2, METTL21EP, TOMM20P2, PKHD1, GSDMA, ATP5F1AP10, TACR2, KLHL15, AC138035.3, MTRF1, PHB1P19, RP1-274L7.4, CGB2, RP11-407P18.1, GDAP1, ANKRD61, LRRC38, C1orf141,
INTU, RP11-10O17.1, SLC5A6, SHBG, AC069368.3, CDC42EP1, RP11-568K15.1, RGL3, TGM5, DYNAP, CNGB3, RNLS, XPNPEP3, KIAA1328, SOSTDC1, CNGA4, RPAP2, MTCO3P21, METTL21A, RP4-791K14.2, ABCG2, RP11-708L7.9, CECR7, ACVR1B, USP43,
ZNF7, FRK, CELF6, FAM114A2, MIPOL1, NOXRED1, FBXO15, DSC2, SMAD2, HTN1, CNTNAP3, CEP63, ME2, FAM228B, RP11-573G6.2, CCZ1, TIGD1, RP11-24B13.2, ENPP7P8, RPRD1A, AC007906.1, PNLIPP1, ZC3H11D, REDIC1, FOXL2NB,
ZNF670-ZNF695, HPS5, ZNF445, PRSS44P, POM121L9P, GTF2A1L, WTIP, FAM197Y9, TMCO2, CCDC142, CYB5R5, SMG1P6, CFAP69, HPR, LPIN1, CCDC162P, CNTROB, AP002962.1, MYL10, TRIM59, PPIP5K2, SLC25A16, TFPI, TTC6, NEDD4
